Gene list: GOMF_NAD_P_H_DEHYDROGENASE_QUINONE_ACTIVITY
Species: Homo sapiens
Database: MSigDB 2026.2.Hs, GO molecular function
Description: NAD(P)H dehydrogenase (quinone) activity
Exact source: GO:0003955

Members (10):
- ADH4 (alcohol dehydrogenase 4 (class II), pi polypeptide)
- AIFM2 (AIF family member 2, ferroptosis suppressor)
- CBR1 (carbonyl reductase 1)
- CBR3 (carbonyl reductase 3)
- CBR4 (carbonyl reductase 4)
- NQO1 (NAD(P)H quinone dehydrogenase 1)
- NQO2 (N-ribosyldihydronicotinamide:quinone dehydrogenase 2)
- RTN4IP1 (reticulon 4 interacting protein 1)
- VAT1 (vesicle amine transport 1)
- VAT1L (vesicle amine transport 1 like)
